C4BPB (Homo sapiens): relations recorded in curated interaction databases

C4BPB interacts with ACTR1B (IntAct/BioGRID) [PMID 28514442]; BDNF (BioGRID) [PMID 33961781]; DCTN3 (BioGRID) [PMID 26186194, 33961781]; DCTN4 (IntAct/BioGRID) [PMID 26186194, 28514442, 33961781]; DCTN6 (IntAct/BioGRID) [PMID 26186194, 28514442, 33961781]; ERLEC1 (BioGRID) [PMID 33961781]; FBXO2 (BioGRID) [PMID 33961781]; GGCX (BioGRID) [PMID 33961781]; H2BC21 (IntAct/BioGRID) [PMID 30021884]; KIF14 (BioGRID) [PMID 31586073]; KLHL22 (BioGRID) [PMID 33961781]; LAMB2 (BioGRID) [PMID 33961781]; MAP2K7 (IntAct/BioGRID) [PMID 26186194, 28514442]; MRPL10 (IntAct/BioGRID) [PMID 28514442]; MTO1 (BioGRID) [PMID 26186194]; NEK4 (IntAct/BioGRID) [PMID 26186194, 28514442, 33961781]; OLFM2 (BioGRID) [PMID 33961781]; PCSK6 (BioGRID) [PMID 33961781]; PROS1 (IntAct/BioGRID/HPRD) [PMID 9628846, 12492479, 26186194, 28514442, 33961781]; RTL8C (IntAct/BioGRID) [PMID 26186194, 28514442]; SEL1L (BioGRID) [PMID 33961781]; SEMA3B (BioGRID) [PMID 33961781]; SLC25A15 (IntAct/BioGRID) [PMID 26186194, 28514442, 33961781]; SLC25A16 (BioGRID) [PMID 26186194]; SLC25A30 (BioGRID) [PMID 26186194].
C4BPB interacts with TP53 (BioGRID) [PMID 32807901]; VPS52 (IntAct/BioGRID) [PMID 26186194, 28514442, 33961781]; ZNF655 (IntAct/BioGRID) [PMID 26186194, 28514442, 33961781]; ZRANB1 (BioGRID) [PMID 35944360].